GO term: potassium ion import across plasma membrane
Species: Saccharomyces cerevisiae S288C
Database: Gene Ontology annotations
Description: The directed movement of potassium ions from outside of a cell, across the plasma membrane and into the cytosol.
Identifier: GO:1990573
Parent terms: is a potassium ion transmembrane transport; is a inorganic cation import across plasma membrane
Aspect: biological process
Evidence codes: IBA biological aspect of ancestor; IGI genetic interaction; IMP mutant phenotype

Genes annotated directly (3):
- TRK1 (Trk1p): involved in, IBA
- TRK2 (Trk2p): involved in, IBA
- QDR2 (cation transporter): involved in, IGI with TRK2 PMID:17189489; IGI with TRK1 PMID:17189489; IMP PMID:17189489
